Organism: Homo sapiens
Source: Enrichr library Rummagene signatures
Set type: gene sets mined from supplementary tables of open-access papers
Resource: https://rummagene.com/

Labelled down (1186):
DST, PSG9, CALHM1, BCL6, MOB3C, ST3GAL1, NRP2, ZBTB38, WSB2, BFSP1, ARHGEF15, ING3, TPST1, GUCY1A2, RRM2, CYB561A3, SHROOM1, RHOBTB2, RAB18, LIPI, CYBRD1, H2AC8, PELI2, NR2F1, GASK1B,
VSIR, GLP2R, GXYLT2, APOBEC3F, PRR19, AKR1B1, TLE6, GNAZ, CDH24, ADORA1, TRIM16, HHIPL2, SFXN5, XPNPEP3, C1S, LCMT2, MCTS1, MALL, SULT1A2, TIMP4, IL11, PSCA, TRMU, KANK1, PPP4R3B,
PRM3, APOL2, PSD4, LRRC1, RETREG1, ABCC1, UBE2L5, ZP1, NCF1B, SEPHS1, CRYBB2, CEACAM1, EIF2AK1, CDK5, CPNE8, TENT5A, SULT1A3, MDGA1, TRAM2, SH3BP5, SHISA2, NOS1AP, NAA40, UBE2E3, RP1L1,
RND3, FAM43A, TCF19, CEMIP2, RWDD4, FBXO9, RETREG2, SPRY2, IL1RAP, FAM13A, RFX2, CPS1, CTSD, MEIS2, DPYD, HEXIM2, GPR183, EML1, SLC25A46, LOX, COL12A1, TNFRSF1A, PLEKHA6, STX1A, FAM110A,
NR3C1, IGFBP4, UQCR10, CUL4B, SGO1, WDR25, AP5S1, SIPA1L2, PLA2G4A, PRSS12, CST5, UGT2B10, PSG1, PRRX2, VIPR1, PKD2, SLC66A3, SHC1, PTGER2, KCTD1, COX11, MEGF6, GSR, KANK4, ADD2,
CITED2, BAZ2B, MLLT11, PLPP4, NRDE2, MYO5B, ANTXR2, ARID5B, TFEB, FSTL3, PARP3, ADAM12, VPS4B, FOXF1, INKA2, SHANK3, HNRNPA3, CYB5R2, RCBTB2, SEMA3A, IL1R1, FOXN3, SYNE1, NCF1C, KANK2,
DGKG, HDAC4, TIA1, CCL26, ISCA1, GPAM, SFRP1, NOL4L, PTPRN2, PTPN13, VPS13A, TOPORS, SESN1, KIF16B, GEM, CCDC126, EEF1A2, PBX1, IDS, HMOX1, ZNF219, UGT2B4, AOPEP, PDE4B, FYN,
TPM1, RAB22A, MAPRE2, TRIM7, TMX4, PIR, STAT4, BORCS8-MEF2B, THBD, CNTNAP3, PCDH7, MED13L, SH3TC1, ARL6IP5, ZFYVE28, MAP2K6, STC1, CAPN15, E2F1, CACNA2D3, STAT1, SRXN1, CDC42, KIRREL3, TNS2,
CDC42SE2, BMP4, ID1, SH2B3, MYOM3, IFI27L1, ELFN2, TLE4, ABHD14A, TRIM16L, CSGALNACT1, CENPI, RAB35, PRR15, ACSS1, ITGB8, NEXN, CNOT7, GLA, LMO1, DKK3, PLEC, GRM6, PPP1R3C, UGT1A7,
ANK1, ENPP2, TAF13, EEIG1, NXPE3, RABL3, CD276, NCF1, IFI27, ANKRD44, ST8SIA6, ATP10D, MAPRE3, SETBP1, ELAPOR1, OSTM1, HS6ST3, ADSS1, UFD1, SMPX, PER3, RBMS3, EIF2A, VPS50, RIN2,
TMEM14A, MBOAT2, SPTLC3, HUS1, NECAB3, PRR16, SPINK5, PROCR, RPL39L, C1GALT1C1, AK9, HDAC9, WNT5A, DOCK11, TNFRSF21, ABCG2, TCEAL1, C1R, HTRA1, PAGR1, ADSS2, FBN1, STAMBPL1, FAABTP, TTC28,
TRMO, TACSTD2, ZWINT, WWTR1, TMEM263, SMOX, CERK, SPOCD1, STAU2, STAG3, CTSC, NMU, PPTC7, CA12, MSX1, GCNT1, RPL7L1, PTGFR, KRT10, MAGI3, FGF2, GTSE1, ARFGAP3, NXNL2, ZC2HC1C,
MICALL2, EMP1, TGFBR2, CNIH3, APOM, MYPN, BTBD3, BZW1, PPM1F, SLC30A1, TPRG1L, SAXO6, PID1, SAP30, SSU72, PKIB, IFNLR1, APOBEC4, SRRT, AK5, RCAN1, IGFL4, SYNGR1, SYNC, PAQR9,
IL17D, NAV2, OTUD1, SEMA3B, AKR1C2, TNFAIP8, PRKAR1B, TBL1X, FGFRL1, ZFP36L2, MID1, UGDH, ANG, FGFR1OP2, SLC47A1, PPP1R3F, KCNN4, LYPD1, PAQR7, TCF4, NRGN, SPC24, TWIST2, BICC1, TLN2,
IL22RA1, PLAT, SETD7, PLOD2, PTGR1, GABPB2, NEK11, GLCCI1, ABHD12, TBX10, ATP6V0E2, ZNF174, ANKEF1, ZNF618, NAP1L5, PAPSS2, IMPA2, IGFL2, TRIB2, FYB1, TNFSF10, MCFD2, FAM20B, MAPT, CCNQ,
ABHD5, CDON, FOXQ1, MTPN, SPDYE4, TGFB3, SEMA3F, GNG12, TSPAN2, SMPDL3A, HSPA2, GALNT10, AVPI1, ZNF365, STK17B, ALDH3A2, ITPR1, SLC1A1, ACOT11, E2F7, TCAIM, KLRG1, PJVK, MBNL1, MAL2,
MLLT3, PTN, SGK1, TIGD2, BNIP3, CBX6, SLC16A6, TCEAL9, LGALS8, UGT1A9, MSRA, SALL2, ARHGEF9, SPDL1, PCLAF, HPSE, SMIM14, CCDC88B, PHTF2, FBXW10B, CHMP4B, ID2, IGFBP6, SLC39A2, CEACAM5,
SHBG, IER3IP1, EVA1A, ISG20, GRAMD1B, SCCPDH, GSN, KITLG, FRMD5, PRICKLE2, ADAM21, BID, ZNF704, TNIK, LEPR, FAM13B, NR0B2, LGI2, BAMBI, FAM114A1, SERPINE2, SWI5, TOE1, TBC1D9, DSEL,
RGS22, NR0B1, EIF5, SYTL2, AMDHD2, EPS8, RAB36, SLC16A14, CCND3, PLXNA2, CPA3, LAMB2, EPHX1, LAMA4, COL4A5, CAT, GAS2L1, EPB41L1, ERG, CHMP4BP1, RGS4, LHFPL2, ANKMY2, VAV3, CA9,
PFKFB4, SLC39A9, CNTNAP3C, LHFPL6, SHISAL1, GULP1, RAB3D, CEP85L, SLC8A1, SYDE1, EFEMP1, BTC, MAP2, NAV1, IRS1, STAG1, CNN3, CLSPN, DUSP4, SLC2A13, MMP16, CCDC88A, SCNN1A, ALCAM, IGFBP2,
TSPAN12, PLCD4, ARL4C, CPT1A, SLC44A1, HSD17B11, UGT2B17, SYCP1, COX20, SYT15, PAQR5, CEACAM6, AADAT, DPYSL5, BIRC7, IGFBP1, POLR3H, VAMP1, APOBEC3H, AHNAK2, DHRS9, TMEM270, COPB2, LPAR6, SRGN,
POLE4, TLR4, PLCE1, ZFYVE16, ATF5, FPR1, FAM81A, PLIN4, CACNA1F, SLITRK6, GTF2I, DCK, MT-CYB, TMEM255A, TTPAL, ZRANB3, NAGK, BMERB1, GRK3, MFSD12, ENOX1, ZSCAN20, GSTT2B, GPER1, MEF2B,
ALG1, AR, TNS4, PRKAA2, ANTXR1, DRD2, CRYBA2, LIFR, PREPL, TRIOBP, VIM, EID1, TMPRSS5, CARD19, FAT4, H2AC4, PPARGC1A, DAB2IP, RND2, GNAL, PHF19, AGGF1, OASL, GSTM3, RDH10,
MAN2C1, SPIN1, HTATIP2, AKT1, NEIL3, DEPTOR, GSTT2, TFPI, SCAMP5, PDGFA, FUNDC1, PAPPA, LRRC20, NINJ1, FGFR1, TRMT6, PIGG, SLC22A4, ADAMTS15, DRC8, PDGFRB, RIN1, TMEM158, SDK1, AIFM2,
CCDC80, CNTNAP3B, MSL3, KIF11, IKZF2, ZC3HAV1, TMEM201, PRKCA, MEX3B, RNFT2, MUC1, UBTD2, IL13RA1, IFI44, ITGBL1, CEACAM3, F2RL2, EIF5A2, MT-ND1, TTLL7, NEBL, TYSND1, AKR1C3, DNER, GPR87,
FOXM1, BIN1, TMEM121B, STPG1, HPCAL1, KIF3B, DMD, ITGA4, CYP20A1, BMAL1, IL11RA, CENPB, GATA6, SCARA5, ZBTB8A, PIK3R3, SRSF1, SLC25A21, EIF4EBP2, PLCG2, TNPO1, SHC3, ID3, RNF24, AKR1C1,
TCF7L2, SPOCK2, HBE1, CLEC11A, RNF217, RBP1, CLN3, SLC12A2, NCOA7, TMEM38A, GLRX, CERCAM, TRIM62, HOXC10, CLU, NDRG2, PON2, APOBEC3B, ANK3, SIX2, TBX3, CNRIP1, UGT2B7, SECTM1, SNX5,
TOB1, CLCF1, MICAL3, LSM7, PIP4P2, OSGIN2, RAB27B, IL17RA, CD109, DLX1, ASTN2, COL8A1, NHS, PKP3, GNAI1, GLIS1, UGT2B11, PSG8, NFIC, ARB2A, PARD6G, TMTC1, ETFDH, FZD10, MFSD1,
ADGRL2, SNN, DSTN, PDZRN3, GPRASP2, ETV1, MAFB, VIT, THOC5, SCG2, FN1, ITGA1, UGT1A8, AOX1, TRIM69, AHR, IFI44L, CYP26B1, PGM2L1, GPR161, SUSD5, GCNT3, TWIST1, LGALS3, MDFIC,
UGT1A6, GCLM, CRIP1, ATOH8, ZC3H7B, SGCB, TMEM37, OSGIN1, DZIP1L, CD83, ARHGAP25, GLCE, HOXA9, TMED4, SYT15B, CEP70, C1QTNF2, IFIT2, SPOCK1, JADE2, ITGA11, XYLB, SULT1A4, PDSS2, SERPINB5,
SNX16, RTKN2, ALG14, GCLC, UBXN8, CPZ, PMM1, ATP2B4, STRA6, GAS1, PMVK, EREG, RALGAPA2, AMMECR1, TXNDC15, ZNF521, DAW1, CD55, TRPM4, PCSK1, PPARG, ABCC2, OLFML2A, TEX36, CFD,
TM4SF1, SLC7A11, EMP3, NQO1, IBTK, C3, HFE, DECR2, SH3BGRL, OLFML2B, SLC16A8, FZD1, SMARCD3, MCM8, RAP1GAP, SPSB1, GLI2, LYPD3, IGFL3, TIMP3, LYSMD4, NRP1, LRRC28, SCARA3, SYAP1,
SOCS5, SKI, BRF1, FAM149B1, DZIP3, RAB7B, IKBIP, MICALL1, SPRY1, PHETA1, CTSV, DISP1, FECH, GATD1, HOXA4, SLC49A4, PIK3R2, DGAT2, CAPSL, DYNLT3, ATMIN, RMDN2, DNAH11, DAAM1, RASL11A,
CCDC190, KCNMA1, CYP39A1, TSN, ZEB2, DKK1, TBL1Y, SLC12A8, BCCIP, CDK14, GPRC5A, CHN1, IFIT1B, EDIL3, TNFRSF11B, ZNF488, NDUFA6, MBD2, COL9A3, SEMA3D, TMED5, DUSP19, HERC4, BTBD6, AKR1B10,
RAB9A, MRPL40, CSF1, PPP3CA, PPP2R5C, RAB30, TBX18, ARMCX5-GPRASP2, CMBL, POR, APOL1, ZSWIM5, DYRK3, PRKACB, UBR7, HPCA, BNC2, PIMREG, ARHGAP18, RFX7, IFIT3, P2RX6, FMN2, ERGIC1, IER5L,
PDE7B, PTPRS, CDKN2C, SLC23A2, INF2, CBX2, RNASE4, PDXP, BOK, PCDH9, GRIN1, BRI3, KLF9, AMOTL1, ABI3BP, EPGN, ICMT, TMEM63A, SMAD6, ZFHX4, GSG1, UBE2L3, SVEP1, DCLK2, PCGF3,
IL7R, CTSA, GMPR, SERPINE1, SDC2, ECM1, RCAN2, NEK7, SOST, ST3GAL4, NR2F2, ACYP2, AKR1C4, ABCB6, NRCAM, LYPD6, UGT2B15, TSKU, IFI27L2, AP1S2, UGT2B28, ALG1L2, PCNA, EPHA4, ZBTB33,
SYNM, IGFBP3, SLIT2, H2BC13, KCNAB2, PPP1R1C, RICTOR, GLS, PDE4DIP, FKBP7, CEP162, RGL1, APOBEC3G, TNFSF9, RHOB, HSD17B1, IL15, CA5B, MDH1B, FAIM, EYA4, SLC12A7, SAMD11, REEP1, CRACD,
KIAA0319, C1GALT1, ADAMTS2, GPATCH2, MMP3, BACE1, BHLHE41, LZTS1, FOXA1, RNF43, COL5A2, CD24, NTN4, CENPO, RAB38, PRPS2, RAB23, ST6GALNAC6, SULT1A1, CSPG4, CXXC5, CBLB, MGST3, LTO1, HCCS,
RNF130, B4GALNT1, NBEA, HOXA13, EMP2, CFAP251, ZNF436, FKBP11, PSG4, ANGPTL4, CYP1A1, PLP1, GPATCH11, GTPBP8, AHI1, EHD3, STIM2, CYP4X1, PANX2, AREG, STOM, TRPC4, NMNAT2, STAC, PLEKHA2,
STX16, TMEM217B, RHOBTB3, LPCAT1, STX2, RGS12, ENPP4, CEP97, LAMP2, DIO2, TMEM106B, CASQ1, HACD1, CDC42SE1, PLPPR2, PFN2, SLC35G1, S100A2, FBXO11, VANGL1, ETFB, PITPNM3, COL3A1, EVA1C, IFIT1,
GPC1, BEX3, CHCHD10, AP1S3, ERCC8, HTRA3, PMP22, SOX4, BEND7, POU3F4, LGALS12, HNRNPA0, GPNMB, MT-CO1, CFI, HRCT1, RBM19, OTUD7B, SOX12, PEG10, GPRC5C, CPQ, HECW2, FKBP5, TUSC1,
HOXA3, NACC2, CENPM, EXTL2, KCNMB1, IQSEC2, CCKBR, PRG4, PGRMC1, NDUFB1, SLC35D1, SLC16A3, FANCB, CPA4, CAMK2D, FOXRED2, ARHGAP28, DPYSL3, PREX1, OFD1, CNTLN, BCL2, GNG11, MMP19, ERC2,
TOR3A, SNCA, METAP1D, PRSS23, RASSF8, PSG6, TNRC6B, APOBEC3D, TEF, CST3, FITM2, SPTSSA, CEACAM4, CASP2, P3H2, MCC, DIXDC1, CD14, PLEKHA4, LNPK, PRDM11, TBC1D8B, RAB8B, BTBD7, DPP9,
PEX11A, PGAP1, TMEM64, IL20RB, CD36, TGOLN2, CDC25B, BDKRB1, ANGPT1, PSG7, SEMA3C, TMEM62, CTSL, SRPX, MEGF9, CPEB4, ZMPSTE24, HOXC13, SLC47A2, PSG3, EID3, AKR1B15, MSC, ANXA10, KCNB1,
USP12, GMFB, FBXL17, LIPH, TIMP1, RTL6, STK32A, TGFB2, HMGB3, TMEM217, FTL, CTSZ, TBC1D2, RBP4, GBA1, DPY19L1, PIH1D2, BDKRB2, ASF1A, ISG15, NPR3, SLC39A6, POP1, SLC20A1, FBLN1,
PRUNE2, BDNF, FBXW10, ZCCHC24, RTF2, DLX2, ZDHHC14, UGT1A10, RAB5IF, CEACAM7, PLAGL1, FBLN2, KATNAL1, SUSD2, GPR37, BDH2, COA6, RAMP1, RXRA, LGALSL, GAREM1, ZNF469, BST2, STARD8, LFNG,
ASPH, USP40, ALG13, IL18, PTGS2, ACOX2, DOCK10, KBTBD7, IDH2, H1-2, LRCH3

Gene list: PMC4395386-pone.0123979.s002.xlsx-Down shpkp3-2-GeneSymbol
Study: PMC4395386
